Organism: Drosophila melanogaster
Source: TargetScan Fly 7.2
Method: predicted from conserved seed matches in 3' UTRs; 8mer sites are usually the strongest, then 7mer-m8 and 7mer-A1

Predicted targets whose best site is 7mer-a1 (159):
Aef1, AGO1, AkhR, alph, AP-2alpha, AP-2mu, aqz, Arf6, Art4, ATP7, betaTub56D, bon, Br140, brk, bru2, bru3, Ca-alpha1T, caps, Ced-12, CG10621, CG12204, CG13117, CG13707, CG14186, CG14441,
CG14478, CG14712, CG15278, CG15347, CG16953, CG17162, CG17233, CG17271, CG17841, CG32266, CG3277, CG3638, CG3792, CG43231, CG43366, CG43658, CG44838, CG45049, CG45086, CG45087, CG46320, CG5404, CG6044, CG6220, CG7568,
CG7785, CG8586, CG9759, CG9795, CG9933, chn, Cht6, Cortactin, Ctr1A, Cyp6u1, dap, Ddrgk1, dlg1, Dlic, dnr1, dock, dpp, E23, eag, Egfr, egh, Ehbp1, Eip63E, elav, Elovl7,
FBXO11, Fife, g, Galphai, grh, Gug, Hecw, heph, HnRNP-K, jub, LanB1, laza, lilli, LSm-4, luna, Madm, mamo, Mef2, mei-P26, Mhc, Mid1, mino, Mrgn1, Msp300, mthl1,
Myd88, NaCP60E, Nadk1a, Ncoa6, nej, neur, Notum, nyo, orb, Ork1, pain, Patronin, Pde8, pdm3, peb, Pfk, Phb1, Phs, pirk, Pkn, Plc21C, pns, PTP-ER, Rac2, RasGAP1,
Rassf, RASSF8, Rbfox1, rdgA, rho, RpL7-like, sbb, Sec61beta, Sh, shakB, sif, Slh, sm, SMC1, Spred, stau, stg, stol, Tdc1, Tl, Tnpo, Topors, trbd, Trf2, Tti1,
tutl, tyf, Ufc1, vsg, wapl, wts, x16, Zdhhc8, ZnT86D

Predicted targets whose best site is 7mer-m8 (48):
AMPdeam, CG10555, CG11000, CG11593, CG12902, CG14483, CG1695, CG17159, CG32767, CG34155, CG3558, CG3842, CG43397, CG4360, CG4367, CG43737, CG43739, CG43915, CG46315, CG46321, CG8314, cni, Cyp6w1, Dop1R2, dpr4,
dpy, Dtwd2, enc, esn, flfl, heca, IA-2, Khc-73, Kul, mthl10, Nazo, Octalpha2R, para, pros, Prx4, rush, Sap47, Slob, T48, Toll-7, tou, Tsp2A, Vha68-1

Predicted targets whose best site is 8mer (80):
AdamTS-A, Amph, aPKC, ATPsyndelta, Axud1, bab1, Baldspot, botv, btd, CG10543, CG13887, CG14823, CG15308, CG17193, CG3257, CG33110, CG34348, CG4393, CG44422, CG5149, CG5246, CG6420, CG6686, CG7536, CG9003,
CG9416, CG9886, ChT, clu, crb, croc, Csp, Dhps, DIP-alpha, drongo, Eip78C, Ets98B, Fur1, Glys, HERC2, hig, Hip14, how, Hsf, jef, Kank, l(3)L1231, l(3)neo38, LanA, LanB2,
Mayo, Megf8, mxc, Myo28B1, Npc1b, Or45a, osy, oys, pcx, pHCl-2, Pkc98E, pum, pygo, RalGPS, Rbp9, RhoGAPp190, roq, rst, S6k, Scr, shg, shi, snu, Snx3, Sulf1,
Syn2, tei, tud, TyrR, Wdr37

microRNA family: miR-375-3p
